Gene list: PC(20:0/18:2(9Z,12Z))
Species: Homo sapiens
Database: Harmonizome dataset HMDB Metabolites of Enzymes
Link: http://www.hmdb.ca/metabolites/HMDB08270
Set type: metabolite
Association: protein-metabolite associations by manual literature curation
Measurement: association by literature curation

Genes (77):
ABCB4, APOA5, ARFGAP1, ATP10A, ATP10B, ATP10D, ATP11A, ATP11B, ATP11C, ATP8A1, ATP8A2, ATP8B1, ATP8B2, ATP8B3, ATP8B4, ATP9A, BDH1, CEPT1, CHKA, CHPT1, CLC, LCAT, LPCAT1, LPCAT2, LPCAT3,
LRAT, LYPLA1, LYPLA2, MOGAT2, PCTP, PCYT1A, PCYT1B, PEBP1, PEBP4, PEMT, PITPNA, PITPNB, PITPNM1, PITPNM2, PITPNM3, PLA2G10, PLA2G12A, PLA2G12B, PLA2G15, PLA2G1B, PLA2G2A, PLA2G2C, PLA2G2D, PLA2G2E, PLA2G2F,
PLA2G3, PLA2G4A, PLA2G4B, PLA2G4C, PLA2G4D, PLA2G4E, PLA2G4F, PLA2G5, PLA2G6, PLB1, PLCD3, PLD1, PLD2, PLD3, PLD4, PLD6, PLSCR1, PLSCR2, PLSCR3, PLSCR4, PLSCR5, PLTP, PNPLA6, PTDSS1, SCGB1A1,
SGMS1, SGMS2
